Organism: Homo sapiens
Source: Probes & Drugs

Targets (7):
- KCNH2 (potassium voltage-gated channel subfamily H member 2): activator; biochemical pActivity 5.0
- KCNH6 (potassium voltage-gated channel subfamily H member 6): activator; biochemical pActivity 4.9
- KCNH7 (potassium voltage-gated channel subfamily H member 7): activator
- KCNMA1 (potassium calcium-activated channel subfamily M alpha 1): agonist; biochemical pActivity 5.46
- KMT2A (lysine methyltransferase 2A): biochemical pActivity 5.05
- MEN1 (menin 1): biochemical pActivity 5.05
- RORC (RAR related orphan receptor C): biochemical pActivity 4.55

Compound: NS1643
